# RXRA (retinoid X receptor alpha)

Organism: Homo sapiens
Source: ChEA3 tissue library, cervix
Content: genes co-expressed with the factor in samples of this tissue

Co-expressed genes (300):
LRRC8A, CTBP1, WDR1, TGFB1, RALY, EHD2, HK1, ACTN4, GIPC1, TLN1, KIAA1217, MICALL1, TBC1D2, SHB, SFN, NDST1, LAD1, NECTIN1, KLRG2, DSC3, SLC9A1, MAP7D1, GSTP1, GPC1, SPINT1,
PMEPA1, NAPA, RAPGEF1, TMEM54, TACSTD2, BCL2L1, GPR68, SDC1, GNAI2, CD82, MGAT1, KRT5, LASP1, DAB2IP, MDFI, IFFO2, EFNB1, FKBP1A, TGFBI, HNRNPUL2, ACTB, GPRIN2, ANO9, FAM219A, CAPN1,
GALNT10, ARID1A, RAPGEF5, PTPA, KRT19, CALM3, ACTN1, DNAJC5, TNC, SHROOM2, FAT2, EPHB2, COL4A1, CBLC, CAVIN1, SOX9, ARHGAP23, PKP1, ANKRD65, PDLIM4, IKZF2, ZNF185, DYNLL2, TNS4, ARHGAP1,
ATP8B1, CDCA4, ITGA3, INAVA, DRAP1, MARK2, BICD2, RIPK4, PXN, SIPA1L3, NOTCH3, ARF3, NHSL3, CCND1, VASP, GNA15, NHLRC1, CLDN1, CDCP1, SOWAHB, ETS1, PROM2, NIBAN2, LMNA, TMEM125,
FOXQ1, CTNND1, CEP170B, E2F7, ABHD2, CYP4F11, TPD52L2, AFAP1L1, LMNB2, TNFRSF21, BAK1, PEAR1, CIC, GRHL3, ZNF703, CCDC85C, MEX3D, PPARD, LRP10, PLEKHG5, SH3BP4, SZRD1, GRK2, GPSM3, ZC3H7B,
RGS14, STK24, ITPK1, CAPZB, KRT6A, CENPB, P2RY2, DTX2, EMP1, NIPAL3, ARHGEF1, SOX17, TAGLN2, CDC42BPG, PLXNA2, PTPN1, ZFP36L1, PHC2, SP6, SHC1, LYPLA2, LYPD1, SEMA7A, MFN2, TMBIM1,
GNB1, EHF, DGKA, RPS6KA4, TMEM171, VAPB, NMU, GRHL2, AMN, FRAS1, EIF4H, SLC2A9, DYSF, NHSL1, UBE2Z, KCTD12, EPHA1, CDK6, WASF2, PIAS3, DSG3, CPNE1, PPP1CA, AZIN2, TAX1BP3,
PYGB, ENC1, FXYD3, SPINT2, SCRN1, CCDC88C, TPM3, MAPK13, TP63, SDCBP2, LAMB3, NWD2, VANGL2, PML, CRIP2, BAD, CCNI, KDM2A, AXL, MAPKAP1, STMN3, HNRNPD, CLDN7, BTBD6, LRATD1,
SRC, RAB25, YWHAZ, NPBWR1, FOSL1, BEX2, AP2M1, TNFRSF19, RRBP1, PEA15, IGFBPL1, TFDP1, SH3RF2, ZDHHC5, VWA2, SKI, AFAP1L2, PPP2R1A, ADAM19, DEF6, CASZ1, CLIP4, GJB3, CCDC9B, RYR1,
VWA1, ANXA2, CDC42EP5, GNB2, DOCK9, GNA12, SNX7, YKT6, EFNB2, TP73, TGFB1I1, LCN2, PRXL2B, ABCA12, OCIAD2, BLCAP, C22orf23, UNC5D, RAB14, TFCP2L1, AC005336.4, GPR153, GNA11, YWHAB, KDF1,
ALCAM, SUMO3, DTX2P1, KRT6B, DLST, ADD1, A4GALT, SH3GL1, ARF6, MTSS1, CAP1, PERP, MTPN, CRYBG2, STK39, ZFAND3, VSTM2L, HS6ST1, CNTNAP3B, CNOT12, TNFRSF6B, ADAM8, TMEM74, SPSB1, NCOR2,
PAK2, NHERF2, PRSS50, ACTG1, GPR39, NXN, GPAT2, CAPN2, HBA1, CDC50B, IL4R, CDH3, BTC, UBTD1, ESRP1, SLFN13, AKT1, LIMK2, LRRC10B, MAP3K6, JAG1, MYH9, NELFB, ADGRG1, KRT75
